Organism: Mus musculus
Source: MSigDB 2026.2.Mm, Mammalian Phenotype Ontology

Members (5):
Abcc6, Dsc1, Dsg3, Enpp1, Nt5e

Set: MP_ABNORMAL_SNOUT_SKIN_MORPHOLOGY
any anomaly in a zone of skin that is part of the snout
Exact source: MP:0030533
